peptidyl-hypusine biosynthetic process
Drosophila melanogaster, Gene Ontology annotations

The modification of peptidyl-lysine to form hypusine, peptidyl-N6-(4-amino-2-hydroxybutyl)-L-lysine, an unusual amino acid synthesized post-translationally.

Identifier: GO:0008612
Synonyms: hypusine anabolism; hypusine anabolism from peptidyl-lysine; hypusine biosynthesis; hypusine biosynthetic process; hypusine biosynthetic process from peptidyl-lysine; hypusine formation
Parent terms: is a biosynthetic process; is a protein maturation
Aspect: biological process
Evidence codes: IEA electronic annotation; IGI genetic interaction; IMP mutant phenotype; ISS sequence or structural similarity

Genes annotated directly (2):
- Dhps (Deoxyhypusine synthase): involved in, IMP PMID:33852845; IEA
- nero (nero): involved in, IGI with UniProtKB:Q9BU89 PMID:19546244; IEA; ISS
